Gene set: PMC6825310 F4
Species: Homo sapiens
Database: Enrichr library PFOCR Pathways 2023
Study: PMC6825310
Set type: genes read from a pathway figure of a published paper
Resource: https://pfocr.wikipathways.org/

Genes (16):
BAD BNIP3 CDK2 CDK4 E2F1 EGF ETS2 EZH2 MAX MCL1 MDM2 MYC PTEN TRAP1 VHL WNT1
